GO term: negative regulation of gene expression
Species: Pseudomonas aeruginosa PAO1
Database: Gene Ontology annotations
Description: Any process that decreases the frequency, rate or extent of gene expression. Gene expression is the process in which a gene's coding sequence is converted into a mature gene product (protein or RNA).
Identifier: GO:0010629
Parent terms: is a regulation of gene expression; is a negative regulation of macromolecule biosynthetic process
Regulates: negatively regulates gene expression
Child terms with annotated genes: mRNA catabolic process (5); negative regulation of translation (6); negative regulation of gene expression, epigenetic (2); mRNA destabilization (1)
Aspect: biological process
Evidence codes: IMP mutant phenotype

Genes annotated directly (1):
- PA3225 (transcriptional regulator): involved in, IMP PMID:28584154

Further genes annotated to more specific terms (12):
PA3308, PA4463, PA0799, rsmA, rnr, PA4005, pnp, rplM, PA4595, rne, accD, rppH
